# Metastatic Colon Carcinoma

Organism: Homo sapiens
Source: DisGeNET, all sources
Class: Neoplastic Process

Score below 0.1, mostly text-mined (12):
CD44, KRAS, CEACAM5, EGFR, CXCL1, HAS3, HSPG2, CXCR2, SDC2, SELE, TNFRSF25, HES6

UMLS: C4744565
